Transcription factor: SFMBT1 (Scm like with four mbt domains 1) (part 1 of 2)
Species: Homo sapiens
Database: TFLink, small- and large-scale evidence

Targets (3813):
AAAS, AACS, AAMDC, AAMP, AANAT, AAR2, ABCA2, ABCA3, ABCA5, ABCA7, ABCB10, ABCB9, ABCC3, ABCC5, ABCD1, ABCD4, ABHD10, ABHD11, ABHD13, ABHD14A-ACY1, ABHD15, ABHD3, ABITRAM, ABL1, ABLIM3,
ABT1, ABTB2, ACAA2, ACAD9, ACAP2, ACAP3, ACAT1, ACBD6, ACD, ACKR2, ACOT11, ACOT13, ACOX1, ACP2, ACSL4, ACTL6A, ACTN3, ACTR3, ACTRT3, ACVR1, ACYP1, ADAM10, ADAM15, ADAM17, ADAM9,
ADAMTS1, ADAMTS5, ADAMTSL5, ADAP2, ADAR, ADAT2, ADCK1, ADCY7, ADH5, ADHFE1, ADK, ADM, ADNP, ADPGK, ADRM1, ADSS1, AFAP1L1, AFF1, AFF4, AFG2A, AFMID, AFTPH, AGBL3, AGFG2, AGL,
AGO3, AGPAT1, AGPAT2, AGPAT3, AGPAT5, AGTPBP1, AHCTF1, AHI1, AHNAK, AJUBA, AK1, AKAP1, AKAP11, AKAP17A, AKAP8, AKAP9, AKR1C3, AKR1D1, AKR7A2, ALAD, ALAS1, ALCAM, ALDH18A1, ALDH1A2, ALDH3B1,
ALDH4A1, ALDH5A1, ALG10, ALG10B, ALG12, ALG3, ALG5, ALG9, ALKBH4, ALKBH5, ALMS1, ALOXE3, ALYREF, AMACR, AMBRA1, AMD1, AMDHD1, AMER1, AMIGO2, AMPD3, ANAPC10, ANAPC11, ANAPC13, ANAPC2, ANAPC5,
ANGEL2, ANKH, ANKHD1, ANKHD1-EIF4EBP3, ANKLE2, ANKMY2, ANKRD12, ANKRD13A, ANKRD13B, ANKRD13C, ANKRD13C-DT, ANKRD13D, ANKRD23, ANKRD24, ANKRD33B, ANKRD35, ANKRD39, ANKRD40, ANKRD46, ANKS1A, ANLN, ANO10, ANO6, ANO8, ANP32A,
ANP32B, ANP32E, ANTKMT, ANTXR1, ANTXRL, ANXA11, ANXA2, ANXA2R, ANXA4, ANXA6, ANXA7, AP1AR, AP1S2, AP3B1, AP3B2, AP3D1, AP3M1, AP3S1, AP4B1, AP4E1, AP4M1, AP5B1, AP5M1, AP5S1, APAF1,
APBA3, APBB3, APC2, APEX1, API5, APOLD1, APOO, APPL1, APRT, APTX, AQP3, AQP5, AQR, ARAP1, ARAP2, ARB2A, ARF3, ARF6, ARFRP1, ARHGAP1, ARHGAP21, ARHGAP26, ARHGAP28, ARHGAP31, ARHGAP5,
ARHGEF12, ARHGEF17, ARHGEF2, ARHGEF3, ARHGEF37, ARID1A, ARID2, ARID3A, ARID5A, ARIH1, ARIH2, ARL1, ARL2, ARL2-SNX15, ARL2BP, ARL3, ARL6, ARL6IP1, ARL6IP4, ARL6IP6, ARMC2, ARPC4-TTLL3, ARPC5, ARPC5L, ARRB2,
ARRDC3, ARSK, ART3, ARV1, ARVCF, ASAH2B, ASAP2, ASB6, ASB7, ASCC3, ASF1B, ASNS, ASPH, ASPHD1, ASPSCR1, ASS1, ASXL1, ATAD2, ATAD3A, ATAD3B, ATAD5, ATF1, ATF6, ATF6B, ATF7,
ATF7-NPFF, ATG10, ATG12, ATG13, ATG2A, ATG3, ATG5, ATL1, ATL3, ATP13A2, ATP13A4, ATP1A1, ATP1B1, ATP1B3, ATP2B1, ATP5F1A, ATP5F1E, ATP5MJ, ATP6AP1, ATP6V1A, ATP6V1C1, ATP6V1D, ATP6V1E1, ATPAF2, ATPSCKMT,
ATR, ATRX, ATXN1, ATXN2L, ATXN7, AUNIP, AURKA, AURKAIP1, AXDND1, AZIN1, B3GALNT2, B3GALT6, B3GLCT, B4GALT2, B4GALT4, B4GALT7, B4GAT1, B9D1, BAHCC1, BAMBI, BANF1, BAZ1B, BBIP1, BBS10, BBS12,
BBS4, BCAR3, BCAS2, BCAT2, BCCIP, BCKDK, BCL2L1, BCL2L11, BCL2L13, BCL7B, BCS1L, BEGAIN, BEND3, BEND6, BEST2, BHLHE40, BHLHE41, BICD1, BICD2, BICDL1, BIRC2, BIRC3, BIRC6, BIVM, BIVM-ERCC5,
BLCAP, BLM, BLOC1S3, BLOC1S5, BLOC1S5-TXNDC5, BLTP1, BLTP3A, BMF, BMP6, BMP8B, BMPR1A, BMS1, BNIP2, BNIP3, BNIP3L, BOD1, BOLA1, BORA, BORCS5, BRAT1, BRCA1, BRD3OS, BRD4, BRF2, BRI3,
BRINP3, BRIX1, BRME1, BRPF1, BRWD1, BRWD3, BTAF1, BTBD1, BTBD10, BTG1, BTRC, BUD13, BZW2, C10orf143, C11orf24, C11orf68, C12orf60, C14orf93, C15orf40, C15orf62, C16orf95, C17orf75, C19orf38, C19orf44, C19orf47,
C19orf48P, C19orf73, C1orf53, C21orf58, C21orf91, C22orf46P, C2CD2L, C2CD3, C2CD5, C2orf15, C2orf42, C2orf76, C3orf38, C3orf52, C5orf22, C5orf34, C6orf52, C6orf62, C6orf89, C7orf25, C8G, C8orf58, C9, C9orf72, C9orf78,
C9orf85, CA11, CA13, CAAP1, CAB39, CAB39L, CABLES1, CABLES2, CACFD1, CACNA1A, CACNA2D3, CACTIN, CACYBP, CADPS2, CALM1, CALM2, CALM3, CALML4, CALR3, CALU, CAMLG, CAMSAP2, CAMTA1, CAND1, CANX,
CAP1, CAP2, CAPRIN1, CAPRIN2, CAPZA1, CAPZB, CARD19, CARNMT1, CARS2, CASKIN2, CASP2, CASP6, CASP7, CASP9, CAST, CAT, CATSPERD, CAV1, CAVIN3, CBFA2T2, CBLL1, CBX1, CBX3, CBX4, CC2D2B,
CCAR2, CCDC102B, CCDC107, CCDC110, CCDC127, CCDC14, CCDC142, CCDC148, CCDC150, CCDC157, CCDC167, CCDC171, CCDC18, CCDC3, CCDC32, CCDC38, CCDC40, CCDC57, CCDC6, CCDC68, CCDC82, CCDC85B, CCDC88A, CCDC88C, CCDC92,
CCDC97, CCN1, CCN5, CCNB2, CCND1, CCNE2, CCNG2, CCNK, CCNL1, CCNL2, CCNO, CCNT1, CCNYL1, CCPG1, CCSAP, CCT5, CCT6B, CCT7, CD164, CD2BP2, CD320, CD46, CD55, CD58, CD59,
CDC123, CDC26, CDC37L1, CDC40, CDC42BPG, CDC42EP4, CDC42SE1, CDC42SE2, CDC45, CDC73, CDCA2, CDCA4, CDCA5, CDCA7, CDCA7L, CDCP1, CDH3, CDH6, CDK1, CDK12, CDK13, CDK2AP1, CDK2AP2, CDK5, CDKAL1,
CDKL5, CDKN1B, CDKN1C, CDKN2A, CDKN2AIP, CDKN2C, CEBPD, CEBPG, CEBPZ, CELF1, CELSR1, CELSR3, CEMIP2, CENPBD1P, CENPI, CENPK, CENPO, CENPP, CENPS, CENPU, CEP120, CEP126, CEP170, CEP170B, CEP19,
CEP192, CEP250, CEP290, CEP295, CEP55, CEP57, CEP63, CEP68, CEP76, CEP95, CERS5, CFAP184, CFAP20, CFAP210, CFAP298, CFAP298-TCP10L, CFAP410, CFAP418, CFAP54, CFAP96, CGAS, CGGBP1, CGRRF1, CHAC2, CHAF1B,
CHAMP1, CHCHD7, CHD1, CHD1L, CHD2, CHD3, CHD8, CHD9, CHERP, CHKA, CHMP1B, CHN1, CHP1, CHRAC1, CHST15, CHSY1, CIAO3, CILK1, CIMAP1B, CIPC, CISD1, CIZ1, CKAP2L, CKAP5, CKS1B,
CKS2, CLASP2, CLCC1, CLCN2, CLCN5, CLCN6, CLDN1, CLDN16, CLDN6, CLDN7, CLEC16A, CLIC1, CLIC3, CLIC4, CLK1, CLK3, CLNS1A, CLOCK, CLP1, CLSPN, CLTC, CMC1, CMSS1, CNBD2, CNBP,
CNEP1R1, CNFN, CNGA1, CNGA4, CNIH1, CNN2, CNNM2, CNOT1, CNOT10, CNOT2, CNOT6, CNOT6L, CNOT7, CNOT8, CNPPD1, CNST, CNTLN, COA1, COA4, COA5, COG2, COG3, COG4, COG8, COIL,
COL12A1, COL25A1, COL4A3, COL4A4, COL4A5, COL4A6, COL5A1, COMMD2, COMMD6, COPA, COPG1, COPS2, COPS5, COPS7B, COPZ1, COQ2, COQ3, COQ4, COQ8A, CORO1C, CORO7, CORO7-PAM16, COTL1, COX15, COX16,
COX19, COX20, COX5A, COX6B1, COXFA4, CPD, CPEB3, CPLANE1, CPNE2, CPNE7, CPOX, CPS1, CPSF3, CREB1, CREB3L2, CREB3L4, CREBBP, CREBL2, CREBZF, CREG1, CRELD1, CRELD2, CRIP2, CRIPAK, CRKL,
CROCC, CRTAP, CRTC1, CRYBG3, CRYZ, CSNK1A1, CSNK1A1L, CSNK1D, CSNK1E, CSNK1G2, CSNK1G3, CSPP1, CSRP2, CSTF2T, CSTF3, CSTPP1, CT62, CTBP2, CTC1, CTCF, CTDNEP1, CTDSP1, CTDSPL2, CTH, CTNNB1,
CTNNBL1, CTR9, CTSS, CTTN, CTU1, CUL4A, CUX1, CXorf58, CXXC5, CYB5D1, CYB5R3, CYBC1, CYP1A1, CYP1B1, CYP2E1, CYP39A1, CYP46A1, CYP4F3, CYP4V2, CYP51A1, CYREN, CYTH1, CZIB, DAAM1, DACT2,
DAG1, DAND5, DAP3, DARS2, DAXX, DAZAP1, DBF4, DBI, DBP, DBR1, DCAF15, DCAF17, DCAF6, DCAF8, DCBLD2, DCLK2, DCLRE1A, DCLRE1B, DCP1A, DCTN5, DCTN6, DCTPP1, DCUN1D2, DCXR, DDAH2,
DDB1, DDB2, DDIT4, DDX18, DDX28, DDX31, DDX3X, DDX42, DDX46, DDX50, DDX54, DDX6, DEDD, DEFB1, DEGS1, DEK, DEMA1, DENND3, DENND4B, DENND6A, DENR, DEPDC1, DEPDC4, DEXI, DFFA,
DGAT1, DGCR6L, DGCR8, DGKQ, DGUOK, DHCR24, DHFR2, DHRS13, DHRS3, DHX16, DHX36, DHX40, DHX8, DHX9, DIAPH1, DIAPH3, DIP2A, DIPK1A, DIPK2A, DKK1, DLD, DLL4, DLST, DMAC2L, DMAP1,
DMPK, DMTF1, DMXL2, DNA2, DNAH11, DNAI7, DNAJB1, DNAJB11, DNAJB14, DNAJB2, DNAJB5, DNAJC13, DNAJC16, DNAJC19, DNAJC2, DNAJC25, DNAJC25-GNG10, DNAJC4, DNAL1, DNER, DNLZ, DNM1, DNM1L, DNM3, DNTTIP2,
DOCK4, DOCK5, DOCK9, DOK1, DOLK, DONSON, DOP1A, DOP1B, DORIP1, DOT1L, DPAGT1, DPF2, DPH7, DPP7, DPP8, DPP9, DPY19L1, DPY19L4, DPY30, DPYSL2, DR1, DRAM1, DRAM2, DRC8, DRC9,
DRG2, DROSHA, DSCC1, DSN1, DSP, DST, DSTYK, DTL, DTNB, DTNBP1, DTWD1, DTX3L, DTYMK, DUOX1, DUSP1, DUSP10, DUSP12, DUSP4, DUSP5, DUSP6, DUT, DVL2, DYNC2I1, DYNC2I2, DYNLL1,
DYNLT2B, DYRK3, DYSF, E2F6, E2F7, E2F8, E4F1, EAPP, EARS2, EBAG9, EBP, EBPL, ECE1, ECE2, ECT2, EEA1, EED, EEF1AKMT2, EEF1AKMT3, EEF1AKMT4, EEF1AKMT4-ECE2, EEF2K, EEFSEC, EEIG1, EEIG2,
EFCAB11, EFCAB7, EFHB, EFL1, EFNA1, EFNA5, EFNB2, EFR3B, EGR1, EGR3, EHBP1, EHD4, EHMT1, EID2, EID2B, EIF1AD, EIF1AX, EIF1B, EIF2A, EIF2AK1, EIF2AK4, EIF2B1, EIF2B4, EIF2B5, EIF2D,
EIF2S3, EIF3A, EIF3F, EIF4A1, EIF4A2, EIF4B, EIF4ENIF1, EIF4G2, EIF4H, EIF5A2, EIF5B, EIF6, ELAC1, ELAC2, ELAVL1, ELF2, ELF4, ELK4, ELL3, ELOC, ELOF1, ELOVL5, ELOVL6, ELP2, ELP6,
EMC1, EMC2, EMC4, EMC6, EMC7, EMC8, EMD, EMG1, EML3, EML5, EML6, EMP1, EMP2, ENDOG, ENDOV, ENO3, ENOX2, ENPP3, ENTPD4, ENTR1, EP400, EPB41, EPB41L4A, EPB41L4B, EPB41L5,
EPHA6, EPHX1, EPN1, ERAP2, ERBB2, ERBB3, ERBIN, ERC1, ERCC6L2, ERCC8, ERG28, ERICH6, ERLEC1, ERP44, ERRFI1, ESAM, ESR2, ESRP2, ESRRA, ESS2, ETF1, ETFRF1, ETS2, ETV3, ETV5,
ETV6, EXD1, EXD2, EXD3, EXO1, EXOC2, EXOC5, EXOC6B, EXOG, EXOSC1, EXOSC6, EXT1, EXTL2, EXTL3, EYA4, EZH2, F11R, F8, FA2H, FAABTP, FADD, FADS2, FAF1, FAHD1, FAHD2A,
FAM111A, FAM133B, FAM162A, FAM168A, FAM186A, FAM199X, FAM20B, FAM216A, FAM217A, FAM217B, FAM222A, FAM227B, FAM228B, FAM3C, FAM50B, FAM76B, FAM81A, FAM89B, FANCA, FANCC, FANCL, FANCM, FAR1, FARP2, FAS,
FASN, FASTK, FASTKD3, FAXC, FBF1, FBRS, FBXL14, FBXL16, FBXL17, FBXL18, FBXL5, FBXL7, FBXL8, FBXL9P, FBXO11, FBXO2, FBXO21, FBXO22, FBXO24, FBXO28, FBXO31, FBXO36, FBXO38, FBXO43, FBXO44,
FBXO45, FBXO5, FBXO7, FBXO9, FBXW11, FBXW2, FBXW5, FCHO2, FCHSD2, FDX1, FEM1A, FEM1B, FERRY3, FGD4, FGD6, FGF11, FGF9, FGGY, FH, FHIP1A, FHIP1B, FHL1, FHOD1, FIBCD1, FIBP,
FIRRM, FIS1, FKBP10, FKBP14, FKBP3, FKBP7, FKBP8, FKTN, FLAD1, FLCN, FLVCR1, FLYWCH1, FMO5, FNBP4, FNDC3B, FNIP1, FOS, FOSL1, FOSL2, FOXA1, FOXA3, FOXC2, FOXD3, FOXF1, FOXH1,
FOXJ3, FOXK1, FOXK2, FOXL1, FOXL2NB, FOXN2, FOXO3, FOXP2, FOXP4, FOXQ1, FOXRED1, FRA10AC1, FRAT1, FRAT2, FREM2, FRMD3, FRMD8, FRS3, FSCN1, FSD1L, FSIP1, FST, FTL, FUNDC1, FURIN,
FXN, FXYD5, FYCO1, FYN, FZD1, FZD10, FZD2, FZD3, FZD5, FZD8, G3BP2, G6PC3, GAA, GAB1, GABARAP, GABPB1, GABPB2, GADD45B, GADD45GIP1, GALE, GALK2, GALNT10, GALNT18, GALNT4, GALT,
GAN, GAPDH, GAPVD1, GAR1, GARS1, GART, GAS1, GAS2L1, GATA3, GATA6, GATAD2B, GATM, GCFC2, GCHFR, GCLM, GCSH, GDF5, GDPD5, GDPGP1, GEMIN2, GEMIN5, GEMIN6, GEMIN8, GET1, GFER,
GFI1B, GFOD2, GFPT1, GFUS, GGA1, GGA3, GID4, GIN1, GINS3, GIPC1, GK, GK5, GLB1, GLCE, GLI3, GLI4, GLT8D1, GLT8D2, GLYR1, GMEB2, GMNN, GMPS, GNAI2, GNAL, GNAQ,
GNB1L, GNB2, GNG11, GNG5, GNPNAT1, GOLGA4, GOLGA7, GOLIM4, GOLM2, GOLPH3, GOLT1B, GON7, GORAB, GOT1, GOT2, GPAA1, GPAT3, GPATCH11, GPBP1, GPBP1L1, GPC2, GPHN, GPN3, GPNMB, GPR108,
GPR137, GPR160, GPR176, GPR180, GPR3, GPR39, GPT2, GRAMD4, GRHPR, GRIFIN, GRIN3B, GRK4, GRK5, GRPEL2, GSE1, GSK3B, GSPT1, GTF2E2, GTF2F2, GTF2H1, GTF2H3, GTF2I, GTF3C2, GTF3C3, GTF3C4,
GTF3C5, GTPBP2, GTPBP3, GUCA2A, GUCD1, GVQW3, GXYLT1, GYG1, GYS1, H1-10, H1-4, H2AC11, H2AC20, H2AC21, H2AC25, H2AC4, H2AC6, H2AC7, H2AJ, H2AZ1, H2AZ2, H2BC11, H2BC21, H2BC26, H2BC4,
H2BC5, H3-3A, H3C1, H4C1, HACD2, HACL2, HADH, HADHA, HAGH, HAPSTR1, HARBI1, HARS1, HARS2, HASPIN, HAUS2, HAUS4, HAUS8, HAX1, HBEGF, HCFC1R1, HCFC2, HCN2, HDAC1, HDAC5, HDAC8,
HDGF, HDHD2, HEATR1, HEATR5A, HECW2, HEG1, HELB, HELZ, HEMK2, HERC3, HES1, HES2, HES4, HES7, HESX1, HEXIM2, HEY1, HEY2, HGH1, HGSNAT, HIBADH, HIF1A, HIF3A, HIGD1A, HIGD2B,
HINT1, HINT3, HIPK3, HIRA, HIVEP1, HJURP, HJV, HLCS, HLTF, HLX, HMBOX1, HMCES, HMG20A, HMGA1, HMGB1, HMGN3, HMGN4, HMGXB3, HMMR, HMOX1, HNRNPA1, HNRNPAB, HNRNPC, HNRNPD, HNRNPF,
HNRNPH3, HNRNPLL, HNRNPR, HNRNPU, HNRNPUL1, HNRNPUL2, HNRNPUL2-BSCL2, HOOK1, HOXA1, HOXA11, HOXA13, HOXA5, HOXA6, HOXB6, HOXC12, HOXC9, HOXD8, HP1BP3, HPF1, HPS1, HPS3, HPS4, HPS5, HRH1, HRH3,
HRK, HSP90AA1, HSPA1A, HSPA1B, HSPA1L, HSPA5, HSPA9, HSPB6, HSPBAP1, HSPE1, HSPE1-MOB4, HTR1A, HTR5A, HUS1, HUWE1, HYCC2, HYKK, HYOU1, IARS1, ICAM1, ICE2, ID1, ID2, ID3, IDE,
IDH1, IDI1, IDNK, IER2, IER3IP1, IER5, IER5L, IFI6, IFRD2, IFT20, IFT38, IFT52, IFT74, IFT80, IGF1R, IGF2BP3, IGFBP6, IGHMBP2, IKBIP, IKBKB, IKBKG, IL13RA1, IL15, IL17RA, IL19,
IL1RAP, IL23A, IL5, IL6R, ILF2, ILK, IMP4, IMPA2, IMPACT, INAFM2, ING1, ING2, ING3, ING5, INHBA, INKA1, INKA2, INO80, INO80B, INO80B-WBP1, INO80C, INPP5K, INSIG1, INTS1, INTS13,
INTS14, INTS4, INTS5, INTS9, INVS, IPMK, IPO4, IPO8, IPO9, IPPK, IQCH, IRF1, IRF2, IRF2BP2, IRF2BPL, IRF6, IRX5, ISG15, ISG20, ISG20L2, ISL2, ISOC1, IST1, ISY1, ITGA7,
ITGAV, ITGB1BP1, ITGB3BP, ITGB4, ITGB5, ITGB8, ITPKA, ITPKC, ITPR1, ITPR2, ITPR3, ITPRIP, ITSN1, ITSN2, IVD, IZUMO4, JAG1, JAKMIP2, JKAMP, JMJD1C, JMJD4, JMY, JOSD1, JOSD2, JPT1,
JPT2, JRK, JRKL, JUN, JUNB, KANK2, KANSL1, KANSL1L, KANSL2, KARS1, KAT14, KAT2B, KAT5, KAZALD1, KBTBD4, KBTBD7, KCNJ6, KCNK1, KCNQ5, KCTD1, KCTD10, KCTD15, KCTD6, KCTD9, KDM1A,
KDM1B, KDM4B, KDM5B, KDM6A, KDM6B, KDSR, KHK, KIAA0319, KIAA0586, KIAA0825, KIAA1143, KIF11, KIF18A, KIF1B, KIF21A, KIF22, KIF23, KIF26A, KIF27, KIF2C, KIF5B, KIFC2, KIFC3, KLC2, KLF10,
KLF6, KLHDC1, KLHDC10, KLHL11, KLHL18, KLHL20, KLHL22, KLHL23, KLHL24, KLHL29, KLLN, KLRG1, KLRK1, KMT2A, KMT2B, KMT2D, KMT2E, KMT5A, KMT5B, KMT5C, KNTC1, KPNA1, KPNA3, KPNA4, KPNB1,
KRR1, KTI12, KXD1, KYAT1, LAMA3, LAMA5, LAMB1, LAMB3, LAMC1, LAMTOR2, LAMTOR5, LARS1, LARS2, LAS1L, LASP1, LATS1, LCN8, LCORL, LDB1, LDHA, LEMD2, LEPROTL1, LETM2, LFNG, LGMN,
LIFR, LIG4, LIMCH1, LIN54, LINS1, LIPT2, LIX1L, LLGL2, LMBR1, LMBR1L, LMBRD2, LMLN, LMNA, LMTK2, LNPEP, LOC112694756, LONP1, LONP2, LONRF3, LOX, LPAR2, LPCAT1, LPCAT3, LPCAT4, LPXN,
LRATD2, LRBA, LRCH4, LRG1, LRIG2, LRIG3, LRP12, LRP3, LRP6, LRPPRC, LRRC1, LRRC20, LRRC23, LRRC24, LRRC27, LRRC40, LRRC42, LRRC45, LRRC57, LRRC58, LRRC59, LRRC8A, LRRC8B, LRRK1, LRRN4,
LRSAM1, LRWD1, LSG1, LSM14B, LSM6, LSR, LTA4H, LTAP1, LTN1, LTO1, LUC7L, LUC7L2, LYPD8, LYRM4, LYSMD2, LYSMD4, LYVE1, LZIC, M6PR, MACF1, MACIR, MACO1, MACROD1, MAD1L1, MAF1,
MAFK, MAGEF1, MAGI2, MAGI3, MAGOHB, MAIP1, MAK16, MAMDC4, MAML3, MAN1A2, MAN1B1, MAN2A1, MAN2A2, MAN2C1, MAP1LC3B, MAP2K1, MAP2K2, MAP2K4, MAP2K5, MAP3K10, MAP3K3, MAP3K5, MAP3K8, MAP4, MAP4K3,
MAP4K5, MAPK11, MAPK14, MAPK1IP1L, MAPK6, MAPK7, MAPKAP1, MAPKAPK5, MAPKBP1, MARCHF5, MARCHF6, MARCHF7, MARCOL, MARK3, MAST1, MASTL, MAT2A, MATCAP1, MATCAP2, MATR3, MAU2, MAZ, MBD2, MBD6, MBLAC2,
MBOAT1, MBTD1, MBTPS2, MCAM, MCCC1, MCEE, MCFD2, MCIDAS, MCL1, MCM3AP, MCM4, MCMBP, MCRIP1, MCRIP2, MCRS1, MCUB, MDH1, MDM2, MDM4, MDN1, MED10, MED14, MED17, MED18, MED21,
MED23, MED25, MED29, MED30, MED4, MEF2A, MEF2D, MEGF9, MEIG1, MEIS1, MEIS2, MEMO1, MEPCE, MESD, MET, METTL15, METTL16, METTL18, METTL21A, METTL23, METTL25B, METTL26, METTL8, MEX3A, MEX3B,
MFF, MFHAS1, MFSD1, MFSD8, MGA, MGAT2, MGAT5B, MGME1, MGST3, MIB1, MIB2, MICAL3, MICB, MICU2, MID1IP1, MIDN, MIER1, MIGA2, MINDY2, MINK1, MINPP1, MIR1915HG, MIS18BP1, MISO1, MISP,
MITD1, MITF, MIX23, MKKS, MKLN1, MKNK2, MKRN2, MLEC, MLLT3, MLXIPL, MMP15, MMRN2, MMS19, MNAT1, MNT, MOB1A, MOGS, MON1B, MON2, MORC2, MORC3, MORN1, MOV10, MPHOSPH10, MPHOSPH6,
MPI, MPIG6B, MPLKIP, MPND, MPV17, MRAS, MRGBP, MRM2, MROH1, MROH8, MRPL1, MRPL13, MRPL16, MRPL17, MRPL21, MRPL22, MRPL3, MRPL30, MRPL34, MRPL38, MRPL40, MRPL47, MRPL51, MRPL54, MRPL55,
MRPL57, MRPL58, MRPL9, MRPS14, MRPS15, MRPS2, MRPS21, MRPS23, MRPS30, MRPS31, MRPS35, MRPS7, MRTO4, MSANTD3, MSH5, MSL2, MSLN, MSMP, MSRB3, MSX1, MT2A, MTA2, MTAP, MTARC1, MTBP
